PROSTAGLANDIN-ENDOPEROXIDE SYNTHASE DEFICIENCY
Homo sapiens, Enrichr library Rare Diseases GeneRIF Gene Lists

Set type: genes associated with a disease
Resource: https://www.ncbi.nlm.nih.gov/gene/about-generif

Genes (68):
ABCC4, AHR, AKT1, APC, ARHGDIA, ARL6IP5, ATP2B4, CAMP, CD36, CELF2, CMC1, COA3, COX14, COX18, COX20, COX5A, CXCL8, CYP2C8, EGFR, ELAVL1, FADS2, FKBP4, FOXP3, FXN, G6PD,
GLA, GPX2, HIF1A, HPGD, IKBKB, IL10RA, KRAS, MAP3K8, MAPK1, MAPKAP1, MRPL44, MT-CO1, MTFMT, NOS2, P2RX7, P2RY6, PET100, PLA2G4A, PRKN, PTEN, PTGDS, PTGER1, PTGER3, PTGS1, PTGS2,
PTH, RELA, RPS6KA5, S1PR2, SCARB1, SCO1, SCO2, SFRP5, SPHK1, STK11, SURF1, TBXAS1, TCIM, TIA1, TP53, UGT1A1, WNT5A, YARS2
